GO term: sialate O-acetylesterase activity
Species: Macaca mulatta
Database: Gene Ontology annotations
Description: Catalysis of the reaction: N-acetyl-O-acetylneuraminate (free or glycosidically bound) + H2O = N-acetylneuraminate + acetate.
Identifier: GO:0001681
Parent terms: is a acetylesterase activity
Aspect: molecular function
Evidence codes: IBA biological aspect of ancestor; IEA electronic annotation

Genes annotated directly (1):
- SIAE (sialic acid acetylesterase): enables, IBA; IEA
